Organism: Mus musculus
Source: CellMarker 2.0
Tissue: Prostate
Condition: normal

Marker genes (3):
- TP63: experiment (PMID 32355025)
- Krt5 (keratin 5): experiment (PMID 32355025)
- Trp63 (transformation related protein 63): reported as P63; experiment (PMID 31358900)

Cell type: Basal cell, Prostate
Cell Ontology: CL:0000646
Papers: LOSS OF THE TUMOR SUPPRESSOR, TP53, ENHANCES THE ANDROGEN RECEPTOR MEDIATED ONCOGENIC TRANSFORMATION AND TUMOR DEVELOPMENT IN THE MOUSE PROSTATE. Oncogene 2019 (PMID 31358900) | Regenerative potential of prostate luminal cells revealed by single-cell analysis. Science (New York, N.Y.) 2020 (PMID 32355025)
